# cone-rod dystrophy 5

Organism: Homo sapiens
Source: Alliance of Genome Resources disease annotations
Evidence codes: IAGP association of genotype and phenotype

A cone-rod dystrophy that has material basis in mutation in the PITPNM3 gene in chromosome region 17p13.2-p13.1.

Associated genes (1):
- PITPNM3 (PITPNM family member 3): implicated, IAGP

Identifier: DOID:0111010
Synonyms: CORD5; PITPNM3-related condition
Parent terms: is a cone-rod dystrophy
